Organism: Gallus gallus
Source: miEAA, miRBase Seed family mature

microRNAs (1):
gga-miR-1811

microRNA set: AUUGCAG
